GO term: CD95 death-inducing signaling complex
Species: Canis lupus familiaris
Database: Gene Ontology annotations
Description: A protein complex formed upon binding of Fas/CD95/APO-1 to its ligand. The complex includes FADD/Mort1, procaspase-8/10 and c-FLIP in addition to the ligand-bound receptor.
Identifier: GO:0031265
Synonyms: CD95 death-inducing signalling complex; CD95 DISC; Fas death-inducing signaling complex
Parent terms: is a death-inducing signaling complex
Aspect: cellular component
Evidence codes: IEA electronic annotation

Genes annotated directly (3):
- CASP10 (caspase 10): part of, IEA
- FADD (Fas associated via death domain): part of, IEA
- FAS (Fas cell surface death receptor): part of, IEA
